SEC31A
Homo sapiens, Harmonizome dataset NURSA Protein-Protein Interactions

SEC31 homolog A (S. cerevisiae). The protein encoded by this gene is similar to yeast Sec31 protein. Yeast Sec31 protein is known to be a component of the COPII protein complex which is responsible for vesicle budding from endoplasmic reticulum (ER). This protein was found to colocalize with SEC13, one of the other components of COPII , in the subcellular structures corresponding to the vesicle transport function. An immunodepletion experiment confirmed that this protein is required for ER-Golgi transport. Alternative splicing results in multiple transcript variants encoding different isoforms. [provided by RefSeq, Jul 2008] (NCBI Entrez Gene Database, 22872)

Link: http://www.ncbi.nlm.nih.gov/gene/22872
Set type: interacting protein
Association: protein-protein associations by co-occurrence of proteins in complexes recovered using IP-MS
Measurement: protein complex by immuno-precipitation followed by mass spectrometry

Genes (4):
- SEC13 (SEC13 homolog, nuclear pore and COPII component)
- SEC23IP (SEC23 interacting protein)
- PRB3 (proline rich protein BstNI subfamily 3)
- EIF3C (eukaryotic translation initiation factor 3 subunit C)
